Organism: Drosophila melanogaster
Source: FlyBase gene groups

Nedd8 activating enzymes (NEDD8AE) (2):
- Uba3
- APP-BP1 (beta-Amyloid precursor protein binding protein 1)

Sumo activating enzymes (SUMOAE) (2):
- Aos1 (Activator of SUMO 1)
- Uba2

Urm1 activating enzymes (URM1AE) (1):
- Uba4

Ubiquitin activating enzymes (UBAE) (2):
- Taf1 (TBP-associated factor 1)
- Uba1 (Ubiquitin activating enzyme 1)

Atg8/12 activating enzymes (ATGAE) (1):
Atg7

Ufm1 activating enzymes (UFM1AE) (1):
Uba5

Gene group: E1 ubiquitin-like activating enzymes (E1)
Identifier: FBgg0000193
Parent terms: subgroup of Carbon-sulfur ligases (CSLIG)
Child terms with annotated genes: Nedd8 activating enzymes (NEDD8AE) (2); Sumo activating enzymes (SUMOAE) (2); Urm1 activating enzymes (URM1AE) (1); Ubiquitin activating enzymes (UBAE) (2); Atg8/12 activating enzymes (ATGAE) (1); Ufm1 activating enzymes (UFM1AE) (1)
